Gene set: PMC7402735-medi-99-e21297-s003.xlsx-Up-DEG
Species: Homo sapiens
Database: Enrichr library Rummagene signatures
Study: PMC7402735
Set type: gene sets mined from supplementary tables of open-access papers
Resource: https://rummagene.com/

Labelled up (259):
ABCB10, ABCC4, ADGRF4, ALAD, ALDH8A1, ALYREF, AMOTL2, ANKRD49, AP5M1, ARFGEF1, ARHGAP12, ARHGAP27, ARL1, ARL13B, ARL5B, ARMC1, ARPC2, ATF1, ATG2B, ATP10D, ATP6AP2, ATP6V0A1, BAG5, BCL2L2, BIRC2,
BMAL1, BRD1, BRD2, BRWD1, BTBD10, BTG1, BUB1, BUB1B-PAK6, C2CD4A, CASP3, CCNT2, CCNY, CCSAP, CDC50A, CEBPB, CEBPG, CERK, CHIC2, CHMP4B, CHMP4BP1, CHMP7, CHTF8, CIAO2A, CLIC1, CLPTM1L,
CMAS, CMTR1, CMTR2, CNIH4, COP1, COPS7B, CPAP, CPNE1, CPOX, CRIP2, CRY1, CSPP1, CTNNBIP1, DCPH1, DDX50, DDX52, DERPC, DGUOK, DIO2, DLX3, DNAJC5, DNAL4, DPP9, E2F2, E2F6,
EIF4A3, EIF4G1, ELOF1, EMC7, EPHA2, ETNK1, FAM131A, FRMD6, FYTTD1, FZD6, GADD45A, GAR1, GNL1, GPATCH2, GRAMD1C, GRWD1, GTF2E1, GTPBP4, HARBI1, HERC4, HIF1AN, HIKESHI, HNRNPH3, HTATSF1, IER5,
IKZF2, ITGAV, KCTD11, KCTD5, KDM4B, KDM7A, KLHL42, KRCC1, L3MBTL3, LSM2, LSM4, MAFG, MAP4K3, MAP4K5, MAPK14, MAPKAPK2, MAPRE3, MAZ, MB21D2, MCL1, MCUR1, MDFIC, MED10, MFN1, MFSD1,
MIEF2, MOB4, MRFAP1, MRFAP1L1, MRTFA, MTF2, MTHFD2, MTMR12, MTX2, NAPEPLD, NCBP1, NCBP3, NDFIP2, NDRG1, NECAP1, NFYB, NMU, NOAZFP, NOC3L, NRARP, NSUN4, NUDT1, NUDT12, NUP58, ORMDL3,
OSBPL8, PABIR2, PAGR1, PAK6, PANX1, PAQR3, PCYT1A, PDPK1, PDPK2P, PERP, PEX1, PEX5, PGK1, PHACTR4, PHF5A, PIGX, PITHD1, PLA2G2F, POLD2, POLDIP2, POLR1C, POLR2H, POT1, PPP4R1, PPP4R2,
PPP4R3A, PRKX, PRKY, PRPF4, PSAT1, PSMA7, PTGS1, PTPN1, PUS7L, R3HDM4, RAP2C, RAPGEFL1, RCN2, RGS12, RMP64, RP9, RPS28, SDC4, SEC24B, SFXN2, SIAH2, SLC25A14, SLC25A25, SLC35A3, SLC35A5,
SLC44A1, SLC4A5, SLK, SLTM, SMARCAD1, SNRNP40, SOCS7, SPOPL, SPTLC1, SRSF8, SUN1, SYK, SYTL2, SZRD1, TAP2, TAPT1, TBC1D12, TBC1D14, TET2, TEX30, TIMM21, TLK1, TMED8, TMEM14B, TMEM14C,
TMEM14DP, TMEM14EP, TMEM167A, TMEM167B, TMEM50A, TMEM70, TMEM87B, TMTC3, TRAK1, TRIM25, TRMT11, TSPAN5, TSPYL4, TUBD1, TUBGCP3, TXK, UBAC2, UBALD2, USB1, WDR45B, WDR5, WRN, YRDC, ZBTB14, ZBTB33,
ZBTB41, ZCCHC9, ZNF316, ZNF512B, ZNF569, ZPR1, ZRANB1, ZWINT, ZZZ3
